Organism: Schizosaccharomyces pombe
Source: Gene Ontology annotations
Aspect: biological process
Evidence codes: IBA biological aspect of ancestor; IMP mutant phenotype

Genes annotated directly (3):
- rho4 (Rho family GTPase Rho4): involved in, IMP PMID:25724972
- art1 (arrestin-related substrate adaptor for RhoGEF, Art1): involved in, IBA
- gas1 (1,3-beta-glucanosyltransferase Gas1): involved in, IMP PMID:21124977

Further genes annotated to more specific terms (11):
ags1, bgs1, bgs4, chr4, cyk3, fic1, rga7, rng10, sbg1, smi1, uds1

GO term: division septum assembly
The assembly and arrangement of a septum that spans the plasma membrane interface between progeny cells following cytokinesis. The progeny cells that form a division septum are not able to exchange intracellular material.
Identifier: GO:0000917
Synonyms: division septum formation; formation of division septum
Parent terms: is a cell septum assembly
Child terms with annotated genes: mitotic division septum assembly (12)
